congenital myasthenic syndrome 17
Rattus norvegicus, Alliance of Genome Resources disease annotations

A congenital myasthenic syndrome that has material basis in compound heterozygous mutation in the LRP4 gene on chromosome 11p11.

Identifier: DOID:0110674
Synonyms: CMS17
Parent terms: is a autosomal recessive disease; is a congenital myasthenic syndrome
Evidence codes: IEA electronic annotation

Associated genes (1):
- Lrp4 (LDL receptor related protein 4): implicated via orthology, IEA based on LRP4 (Hsa)
